Organism: Homo sapiens
Source: Enrichr library Rare Diseases AutoRIF ARCHS4 Predictions
Set type: genes associated with a disease
Resource: https://amp.pharm.mssm.edu/geneshot/

Genes (200):
ARHGEF2, REXO1, CNOT12, GNAI2, MINK1, TBC1D2B, SBF1, SNRNP70, ACIN1, XAB2, SUPT6H, NIBAN2, LRRC59, ATXN7L3, SDF4, MGAT4B, U2AF2, TMEM63B, FAM120A, GANAB, RAB5C, CCAR2, TLN1, INF2, ABCC1,
AKT1S1, NCOR2, ANXA11, GNB2, NOP9, BLTP2, EIF3B, ANKRD52, PES1, ARFGAP1, GCN1, SMG5, PKD1P1, CHMP4B, CAPNS1, TRIM28, INTS1, P4HB, DVL3, STRN4, CLPTM1, PCNX3, CHPF2, GRN, PLEKHM2,
CIC, MAPKAPK2, PSMD3, PPARD, PRPF8, AKT1, OGFR, TRAPPC10, TPM4, CALR, DCAF15, ABL1, CCDC71, FLII, TNIP1, LRP10, TMEM127, PRR12, CLCN7, UBTF, TICAM1, NFE2L1, PACSIN2, GATAD2A, RAVER1,
FBRS, RPS6KA4, SURF4, CNOT3, GPR107, HTT, RRBP1, RAD23B, GAK, PTPN23, SRCAP, FURIN, POLR2A, PHRF1, SEC16A, MGAT1, PLCB3, PTBP1, SF1, GAA, AP1B1, BCL3, ATP13A1, HDLBP, SBNO2,
PNPLA6, ACTN4, GRINA, ISY1-RAB43, TAOK2, NFKB2, CANT1, KDM2A, RAPGEF1, NACC1, UBP1, NELFB, PIEZO1, SEPTIN9, LASP1, TAF15, LAMP1, SMARCD2, CENPB, MOGS, CAPN1, EML3, PRKCSH, TRAF7, CARM1,
WDR81, ERF, CPSF7, NUCB1, FLNA, SYMPK, KDM5C, KHSRP, SENP3, UBR4, MMP14, PBX2, SEC61A1, POM121, ELF4, TMBIM1, ARHGEF11, DHX38, PPP6R1, NDST1, PLXNB2, MYH9, CMTR1, ZC3H7B, TRIM25,
SCRIB, UPF1, ZC3H12A, UBE2Z, SLC4A2, INPPL1, CLUH, RUSF1, KHNYN, TRRAP, HNRNPL, SLC38A10, CDC42BPB, CTDSP2, WDR1, TBC1D9B, USF2, TMEM259, KLF16, ANAPC2, ATXN2L, PRRC2A, TFE3, BAG6, DHX37,
MAN2B1, FBXL19, TATDN2, ZNF865, NUMA1, APH1A, MYO9B, ZDHHC5, RAB35, SCAF1, HMGXB3, SRRM2, HUWE1, BCL9L, DNM2, PRPF19, HNRNPUL1, CSNK1G2, EIF4G1, AP3D1, GTF3C1, USP19, SZRD1, SART1, SLC39A7

Gene list: Salivary gland cancer adult
